Organism: Homo sapiens
Source: Harmonizome dataset COSMIC Cell Line Gene Mutation Profiles
Set type: cell line
Association: gene-cell line associations by mutation of gene in cell line
Measurement: gene mutation by data aggregation

Genes (660):
A2M, ABCA1, ABCA4, ABCB5, ABCC1, ABCC11, ABCC5, ACACB, ACAP2, ACSS1, ACTR1B, ADAM18, ADAM19, ADAMTS20, ADCY7, ADGRB1, ADGRG4, ADGRL3, ADGRV1, AIRE, ALDH1B1, ALDH1L2, ALLC, ALOX5, ALPP,
AMER3, AMPH, AMY1C, ANKRD11, ANKRD27, ANKRD34A, ANKRD36, ANKRD52, ANO1, ANO2, AP1G1, APOB, APOBEC3G, ARHGAP32, ARHGAP40, ASAP2, ASH1L, ASPM, ASTN2, ATAD2B, ATCAY, ATG2A, ATM, ATP2B4, BAD,
BCL6, BHLHE22, BHLHE41, BICD1, BLK, BNC1, BNC2, BOD1L1, BRAT1, BRCA2, BSN, C1QTNF12, C1R, C6, CACNA1C, CACNG1, CAMSAP1, CAMTA1, CAND1, CAPN15, CAPN3, CBLIF, CCDC110, CCDC191, CCKAR,
CCL16, CCL28, CCNYL2, CCRL2, CD79B, CDC42BPA, CDH10, CDH12, CDH15, CDH2, CDKL4, CEACAM16, CENPU, CEP104, CEP170, CFAP184, CFAP58, CHD3, CHD5, CHORDC1, CHPF, CHRDL1, CHRM1, CHRNA1, CHRNG,
CIP2A, CIT, CLCA2, CLCA4, CLDN17, CLPB, CNDP2, CNTF, CNTN3, CNTNAP5, COBL, COL19A1, COL21A1, COL3A1, COL4A3, COL7A1, CPN1, CPS1, CR1, CRAMP1, CREM, CRIP3, CRYBG3, CSMD3, CST1,
CSTA, CTNNA2, CXXC5, CYP11B1, CYP19A1, CYP26B1, DBX1, DCC, DCLK2, DCLRE1B, DCSTAMP, DDR2, DDX6, DGKE, DICER1, DLEC1, DMBT1, DMXL1, DNAH10, DNAH17, DNAH3, DNAH6, DNAH8, DNAI3, DPYD,
DRC11, DST, DTNA, EAF2, ECM1, EDC4, EDDM3B, EDIL3, EEIG1, EHD3, EIF2AK4, EIF3E, ENKUR, ENO2, ENPP6, ENTREP3, EOGT, EPHA4, EPHA8, EPHB6, EPN1, ERGIC2, ERO1B, ESPL1, ESYT3,
EXPH5, EYA2, FAAH2, FAM120A, FAM133A, FAM135B, FAM149A, FANCE, FAT3, FBLN1, FBLN2, FBN1, FBN3, FBXO36, FCGBP, FER1L6, FGD1, FILIP1L, FLG, FLII, FLNA, FLVCR2, FNBP4, FNTA, FOLH1B,
FOSL2, FOXP1, FPGS, FRG2C, FRMD4B, FURIN, FUS, GABRR3, GALNT17, GAPDH, GCC2, GIMAP8, GLB1L2, GLDN, GMEB2, GNB2, GOLGA3, GOLGA7B, GP9, GPR137, GPR137B, GPR155, GPR157, GPR158, GRID2,
GRM3, GSDMD, GSE1, GTF2F1, GUCY1A2, GXYLT1, GYS2, GZMA, H3C1, HAS1, HAS3, HDHD3, HDX, HECW2, HEG1, HEPHL1, HHAT, HMCN1, HOXD3, HOXD9, HSD11B1L, HSD11B2, HYDIN, HYOU1, IFI27,
IGFBP5, IGFN1, IGLON5, IGSF22, IL12RB1, IL13RA1, IL2, IMPA2, IQCF3, IREB2, IRX2, ITGA10, ITPRID2, KBTBD8, KCNAB2, KCNB2, KCNH6, KCNIP1, KCNJ11, KDM3B, KHDRBS1, KHSRP, KIAA1614, KIF20A, KIF20B,
KIF21B, KIF2B, KIF5A, KIR3DL1, KLF15, KLHDC7A, KMT2C, KNG1, KRR1, KRT40, KRTAP10-5, KRTAP29-1, KRTAP4-3, KRTAP9-8, L3MBTL1, L3MBTL2, LAIR1, LAMB4, LEO1, LGR4, LGSN, LHCGR, LILRB3, LILRB5, LIMS2,
LMNA, LMOD3, LMX1A, LNP1, LNX1, LRP1B, LRP2, LRRIQ1, LTBP1, MACF1, MAGEC1, MAGI1, MAN2A2, MAP3K10, MAP3K6, MAPK15, MAPK8IP2, MARCHF7, MARK2, MEGF8, METTL8, MGAT4B, MIB2, MIER1, MINDY4,
MMP16, MMS19, MORC1, MOS, MOSPD3, MPI, MR1, MRTO4, MS4A6E, MSH4, MSLNL, MTUS2, MUC12, MUC16, MUC3A, MUC3B, MUC5AC, MUC5B, MUC6, MYH10, MYH7, MYO16, MYO1C, MYO3A, MYOM2,
MYOM3, NAA25, NADSYN1, NASP, NAV3, NCKAP1, NCOA6, NDST3, NEB, NEK1, NFATC2, NFATC2IP, NFE2L2, NID1, NIF3L1, NIFK, NLRP10, NLRP7, NOP14, NOP56, NPAS4, NPY1R, NRDC, NUCLEOLIN, NUP160,
NUP98, NYNRIN, OAT, OGDHL, OPRD1, OR10A3, OR10A5, OR10G4, OR10G9, OR13C9, OR13D1, OR2G6, OR2T2, OR2T3, OR4C16, OR4X2, OR5D13, OR6B3, OR8I2, OSBPL3, OTOA, P2RX4, PAAF1, PADI4, PALB2,
PAPOLA, PAPPA, PCDH15, PCDH17, PCDH18, PCDHB1, PCOLCE, PDCD1, PDCD11, PDE1B, PEAR1, PECR, PEG3, PELP1, PES1, PEX1, PHACTR3, PIK3R2, PIWIL2, PKD1, PLA2G4A, PLAG1, PLBD1, PLCXD3, PLEKHS1,
PLK1, PLPPR4, PNPLA4, POLH, POM121L2, PON3, POTEF, POU6F1, PPARGC1B, PPME1, PPP1R26, PPP3R2, PPP4R1, PRADC1, PRAG1, PRAMEF1, PRAMEF11, PRAMEF15, PRDM9, PRKCD, PRMT9, PRSS38, PSD, PSMD14, PTAR1,
PTGER3, PTHLH, PTK2B, PTPRD, PTRH1, PYGM, PZP, QPCTL, RABGAP1L, RAD23A, RANGAP1, RASAL1, RASAL3, RBAK, RBBP5, RBKS, RBM39, RECQL5, RELN, RFLNA, RFPL3, RFX3, RFX7, RHOQ, RNF151,
RNF216, RP1, RP1L1, RPL29P12, RRN3, RSL1D1, RWDD2B, RYR1, RYR2, RYR3, SAG, SALL4, SAMD4A, SBK2, SCD5, SCIN, SCN3B, SCN9A, SEC23A, SELENOP, SEMA4C, SEMA5A, SEMA6D, SEMG2, SENP2,
SERPINA6, SERPINB3, SERPINI2, SETX, SF1, SF3A2, SFPQ, SH2D4A, SH2D5, SH3GL1, SIGLEC16, SIPA1L2, SIX1, SIX6, SLAMF1, SLC12A3, SLC25A32, SLC26A11, SLC26A9, SLC2A5, SLC30A3, SLC35A5, SLC35B1, SLC35D4, SLC36A1,
SLC37A2, SLC46A2, SLC47A1, SLC5A4, SLC5A9, SLC8A3, SLCO1B1, SMG5, SNAP47, SOX9, SP5, SPAM1, SPARCL1, SPATA18, SPOCK1, SPTA1, SPTBN1, SPTBN4, SRCAP, SRCIN1, SRPRA, SRRT, ST3GAL3, ST7, STAT5A,
STOX1, STX1B, SVEP1, SYCE1, SYCP2, SYNE1, SYNPO2L, TACC2, TAF6L, TAOK3, TAS2R38, TAS2R40, TBC1D10A, TBCD, TCEA2, TDRD9, TENM2, TEP1, TET2, TG, THAP4, TJP3, TLR4, TLR5, TM9SF3,
TMCO4, TMEM132A, TMPRSS3, TMPRSS7, TMT1A, TMT1B, TNFRSF1B, TNNI1, TNNI3K, TNR, TNS2, TOX4, TP53, TRIM29, TRIM55, TRMT2B, TRPA1, TRPM8, TSPYL6, TSTD2, TTC14, TTC24, TTC3, TTC9C, TTL,
TTLL5, TTN, TUFM, TULP2, TXK, UBASH3A, UBR3, UBXN7, ULK4, UNC13A, UNC45B, UNC79, USH2A, USP13, USP25, USP35, UTP20, VAPA, VCAN, VEZT, VOPP1, VPS13C, VSTM2B, VWA5B1, VWF,
WAC, WASF1, WDR44, WDR90, WNK1, WWOX, XKR4, XPO1, ZBTB32, ZBTB41, ZFHX3, ZFP37, ZFP82, ZFP91-CNTF, ZIM2, ZMAT1, ZNF208, ZNF22, ZNF318, ZNF324B, ZNF367, ZNF404, ZNF407, ZNF513, ZNF529,
ZNF534, ZNF646, ZNF79, ZNF823, ZNF831, ZNRF4, ZSCAN25, ZSWIM7, ZSWIM8, ZWILCH

Gene set: EBC-1
A immortal human cell line cell that has the characteristics: Human lung squamous cell carcinoma cell line. TKG0481(Deposited from Tohoku Univ.). (Cell Line Ontology, CLO_0050039)
